X-linked microcephaly-growth retardation-prognathism-cryptorchidism syndrome
Homo sapiens, Orphanet rare diseases and associated genes

X-linked microcephaly-growth retardation-prognathism-cryptorchidism syndrome is a rare syndromic intellectual disability characterized by hypotonia, microcephaly, severe developmental delay, seizures, intellectual disability, growth retardation, cardiac septal defects, cryptorchidism, hypospadias, and dysmorphic features - prominent ears, prognathism, thin upper lip, dental crowding.

Identifier: ORPHA:435938
Parent terms: is a Multiple congenital anomalies/dysmorphic syndrome-intellectual disability; is a Genetic multiple congenital anomalies/dysmorphic syndrome-intellectual disability

Associated genes (1):
- RPL10 (ribosomal protein L10): disease-causing germline mutation(s) (loss of function), PMID:25316788
